Organism: Homo sapiens
Source: KEA3, GTEx.coexp library
Content: genes co-expressed with the kinase across GTEx samples

Co-expressed genes (300):
TP63, IGSF3, ARF3, PLCH2, MYT1L, ADGRF4, EPN2, FNDC10, SACK1G, SBSN, CCSAP, KCNK4, LINC02560, ZNF273, ULK3, SPPL3, SEPTIN3, GAN, MAP3K10, PYDC1, PRPF19, RGS12, DSP, AP1S1, SH3GLB2,
GPR87, DAPL1, RNF208, TRIM29, RHOV, FOXRED2, RNF187, ACTL6B, SHROOM2, ARHGEF4, DLK2, IQSEC2, ASPHD2, RGS7, GOLGA7B, NECTIN1, PKP3, CHCHD6, MTA3, ATP6V1F, CKMT1A, FOXN1, SERPINB5, RASAL1, STK32C,
CCDC120, KCNH3, IDS, VPS26B, SLC6A17, MAP3K9, JPH3, KATNB1, BRSK1, RDH12, RUNDC3A, SREBF2, CELSR2, LZTS1, TTBK1, CDS1, RTN4RL1, ACTR3B, IPPK, HR, HRAS, MAP7D2, CLSTN1, HOPX, SPTBN2,
TULP4, VAMP2, YWHAZ, NCCRP1, ATXN7L3, HSD11B1L, OTUB1, SELENOI, PRRT3, CLCN3, RANGAP1, TNPO2, MARK4, FAM171A2, GLTP, EXPH5, FBXL19, NOL4, BRINP1, CEP170B, ZNF385A, ARHGAP32, PLEKHN1, ADGRB1, PHF24,
KLK11, GPR12, RIMS4, BTBD9, RHBDL2, KCTD1, PERP, ALDH3B2, SACK1B, CSTPP1, PACSIN1, KIAA0319, TINCR, MGAT5B, SVOP, DEGS2, GDAP1L1, EVPL, GPR143, GRIN1, DNAJC5, AGAP3, ELMOD1, DSC3, KLK7,
TMEM79, SCAMP5, CALM3, WIPF2, ATP6V1H, PGLYRP3, CHRNB2, FBXO45, TCEAL5, RAB40C, PITHD1, CAPNS2, CACNG3, SPTSSB, MINK1, SYT3, PPP2R2C, CAMK1D, SLURP1, PPFIA3, IL20RB, NDFIP2, CDK5, SMIM45, CHRM1,
SH2D5, LRIT2, BCL11B, SEPTIN5, BAIAP2, B3GNT4, REPS1, TMEM254, CTNNBIP1, MTMR1, SOX21, RAB11A, CELF5, LAD1, JPH4, ENSA, CASKIN1, LANCL2, GNG3, GABRB3, KCTD13, RIN1, DEAF1, ABHD8, RAPGEFL1,
CLTB, PRKCZ, ACVR1B, EVI5L, BICDL1, ABHD12B, CERS3, FBXO41, PRMT8, TAGLN3, FAM120A2P, MLF2, SACK1C, LRP11, PGAP4, FBXO27, DLX5, LYPD5, NSG1, FSTL4, ARF5, CAMSAP3, ATCAY, ZNF750, CNNM1,
ELOVL4, CAMKK1, SNTG1, SLC27A4, GJB5, EPHB6, FBXL16, LYPD3, STMN3, ADORA2B, OVOL1-AS1, ANO8, SRD5A1, SMARCA4, TOP6BL, GRIN2B, GSTO2, MAL2, DLGAP2, KLC3, TECR, TFAP2A, FAM182A, RAB3A, PPP2CA,
VANGL2, RLIG1, PITPNA, LINC00511, ANKRD35, DPF1, EFNA3, IGFL4, DLG2, DLGAP3, DYNLL1, CARD14, PPME1, PDZD4, ARPC5L, EIPR1, C2CD2L, IRF6, SUSD4, CRACDL, LMTK2, SOX21-AS1, FGFR3, KIAA1549L, BNIPL,
FAM234B, PIK3R2, LMTK3, IQANK1, EPHX3, EFNB3, WNT7B, FBXW7, PHLDB3, JUP, CDK5R1, CA11, LRATD1, TNK2, LRP4, TMEM271, FOXG1, PHYHIP, CELF4, PKP1, AGAP2, WDR47, GLB1L3, SOX15, HPCAL4,
SLC39A2, C2orf80, ABTB3, ADGRB2, BCL11A, LYNX1, FAM131A, CSMD1, CEP15, CDC42BPG, GAS2L1, PPP4R4, NKX1-2, NYAP1, CDK5R2, SNX32, DLG4, RAB27B, DGCR2, BTRC, TOLLIP, NECTIN4, KCNQ2, GJB3, KIFC2

Kinase: PAK6 (p21 (RAC1) activated kinase 6)
